Organism: Homo sapiens
Source: Harmonizome dataset Reactome Pathways 2014
Set type: pathway

Genes (72):
- MAMLD1 (mastermind like domain containing 1)
- DLL1 (delta like canonical Notch ligand 1)
- DTX2 (deltex E3 ubiquitin ligase 2)
- MYC (MYC proto-oncogene, bHLH transcription factor)
- TBL1X (transducin beta like 1 X-linked)
- TLE1 (TLE family member 1, transcriptional corepressor)
- MIB2 (MIB E3 ubiquitin protein ligase 2)
- HIF1A (hypoxia inducible factor 1 subunit alpha)
- NEURL1B (neuralized E3 ubiquitin protein ligase 1B)
- JAG1 (jagged canonical Notch ligand 1)
- HES5 (hes family bHLH transcription factor 5)
- HDAC3 (histone deacetylase 3)
- RPS27A (ribosomal protein S27a)
- HDAC1 (histone deacetylase 1)
- MAML2 (mastermind like transcriptional coactivator 2)
- RBX1 (ring-box 1)
- NCSTN (nicastrin)
- SNW1 (SNW domain containing 1)
- ARRB2 (arrestin beta 2)
- APH1B (aph-1B gamma-secretase subunit)
- NCOR2 (nuclear receptor corepressor 2)
- NOTCH1 (notch receptor 1)
- HDAC11 (histone deacetylase 11)
- ADAM17 (ADAM metallopeptidase domain 17)
- PSEN2 (presenilin 2)
- HDAC10 (histone deacetylase 10)
- HEYL (hes related family bHLH transcription factor with YRPW motif like)
- CNTN1 (contactin 1)
- DLL4 (delta like canonical Notch ligand 4)
- TLE3 (TLE family member 3, transcriptional corepressor)
- HDAC6 (histone deacetylase 6)
- MIB1 (MIB E3 ubiquitin protein ligase 1)
- CREBBP (CREB binding lysine acetyltransferase)
- DNER (delta/notch like EGF repeat containing)
- HDAC7 (histone deacetylase 7)
- FBXW7 (F-box and WD repeat domain containing 7)
- TLE2 (TLE family member 2, transcriptional corepressor)
- NCOR1 (nuclear receptor corepressor 1)
- HDAC4 (histone deacetylase 4)
- CCNC (cyclin C)
- DTX1 (deltex E3 ubiquitin ligase 1)
- KAT2A (lysine acetyltransferase 2A)
- MAML1 (mastermind like transcriptional coactivator 1)
- TBL1XR1 (TBL1X/Y related 1)
- HDAC8 (histone deacetylase 8)
- HDAC5 (histone deacetylase 5)
- HEY1 (hes related family bHLH transcription factor with YRPW motif 1)
- APH1A (aph-1A gamma-secretase subunit)
- MAML3 (mastermind like transcriptional coactivator 3)
- KAT2B (lysine acetyltransferase 2B)
- SKP1 (S-phase kinase associated protein 1)
- CDK8 (cyclin dependent kinase 8)
- UBB (ubiquitin B)
- RBPJ (recombination signal binding protein for immunoglobulin kappa J region)
- TLE4 (TLE family member 4, transcriptional corepressor)
- NEURL1 (neuralized E3 ubiquitin protein ligase 1)
- UBA52 (ubiquitin A-52 residue ribosomal protein fusion product 1)
- ITCH (itchy E3 ubiquitin protein ligase)
- UBC (ubiquitin C)
- JAG2 (jagged canonical Notch ligand 2)
- CUL1 (cullin 1)
- HES1 (hes family bHLH transcription factor 1)
- HDAC2 (histone deacetylase 2)
- HEY2 (hes related family bHLH transcription factor with YRPW motif 2)
- HDAC9 (histone deacetylase 9)
- ADAM10 (ADAM metallopeptidase domain 10)
- PSENEN (presenilin enhancer, gamma-secretase subunit)
- EP300 (EP300 lysine acetyltransferase)
- NUMB (NUMB endocytic adaptor protein)
- ARRB1 (arrestin beta 1)
- DLK1 (delta like non-canonical Notch ligand 1)
- DTX4 (deltex E3 ubiquitin ligase 4)

Set: Signaling by NOTCH1 HD Domain Mutants in Cancer
Link: http://www.reactome.org/PathwayBrowser/#/R-HSA-2691230
